Organism: Homo sapiens
Source: Harmonizome dataset InterPro Predicted Protein Domain Annotations
Set type: protein domain
Association: protein-protein domain associations by sequence similarity to domain signatures
Measurement: association by computational motif search

Genes (241):
TRPC3, CDKN2C, SHANK1, GLS, NUDT12, GIT2, POTEB2, ANKRD6, ANK2, YTHDC2, HACE1, ASB7, CTTNBP2, ANKLE1, ANKRD29, AGAP2, TANC1, NFKBIB, LOC100288966, CLPB, ASB10, ANKRD54, ASB5, ANKFN1, ANKRD39,
POTEC, TNKS2, GPR75-ASB3, ANKAR, CLIP4, ASB6, GLS2, TNKS, ANKRD44, SOWAHB, TRPV1, ANKRD9, CDKN2D, SHANK3, ASB2, ANKS1B, FEM1C, ANKRD13B, ANKHD1-EIF4EBP3, ANKRD50, POTEA, ABTB2, AGAP5, TRPC4, POTEF,
TRPC7, NFKB2, PPP1R12C, GPANK1, NOTCH3, TONSL, POTEE, TRPV3, INVS, GIT1, ANKRD46, ANKK1, SOWAHD, SNCAIP, ANKRD28, ASB9, ASB14, BCORL1, NOTCH2, TRPA1, USH1G, PLA2G6, DAPK1, ABTB1, ANKFY1,
ANKRD18A, KANK4, TRPV6, ACBD6, ANKRD24, ANK1, TRPV2, ANKRD33, EHMT2, AGAP6, TRPV5, ANKRD42, TRANK1, AGAP1, ANKRD36B, ANKRD62, ANKLE2, ESPNL, ASB11, NOTCH1, NFKBIZ, PPP1R27, BCOR, NFKBIA, ANKRD11,
ASAP3, RNASEL, POTEM, POTEG, PPP1R13B, ASB18, ASB17, ZDHHC17, ANKMY1, KRIT1, NFKB1, ANKS6, ANKRD35, ASB13, CDKN2B, CASKIN2, ANKEF1, NOTCH4, POTEI, ANKRD34C, ANKRD37, ANKRD30B, ASB4, TANC2, ZDHHC13,
ANKRD27, ANKRD49, PPP1R12A, ANK3, CASKIN1, ESPN, ANKS3, ANKRD12, KANK2, ANKRD61, TRPV4, ANKRD55, BCL3, ACAP3, ANKRD20A2P, PPP1R12B, NFKBIL1, ASB16, ANKZF1, AGAP3, ANKRD34A, ANKRD2, ANKRD52, AGAP11, TRPC1,
ANKRD10, ANKRD20A1, LOC102724631, ASAP2, HECTD1, PPP1R16A, ANKRA2, AGAP4, ASB8, NRARP, PPP1R13L, MIB1, ASZ1, ANKRD30A, MTPN, LRRK1, ANKRD26, ANKRD63, ANKRD20A3P, SOWAHC, RAI14, ANKS4B, ANKIB1, ANKDD1A, ASB15,
UACA, MPHOSPH8, ANKRD65, IBTK, ANKRD34B, TP53BP2, ANKRD40, ANKRD53, EHMT1, RFXANK, BARD1, ABTB3, NFKBIE, FANK1, TRPC5, ANKRD7, ANKRD13C, ANKRD33B, NFKBID, ANKRD17, POTEH, PPP1R16B, ANKRD20A4P, KANK1, ANKRD36,
PSMD10, KIDINS220, ANKRD13A, FEM1B, TEX14, ASB12, ANKUB1, DGKZ, GABPB1, CDKN2A, POTEJ, ANKDD1B, CAMTA1, ANKS1A, CLIP3, MIB2, ACAP1, SLF1, ANKRD66, ANKRD16, GABPB2, ASB1, ANKRD45, ANKMY2, ASPG,
ANKRD31, ILK, ANKRD1, ANKRD23, ANKRD22, OSTF1, ACAP2, DGKI, MYO16, FEM1A, KANK3, TRPC6, FPGT-TNNI3K, OSBPL1A, ASAP1, DZANK1

Set: Ankyrin repeat
Link: https://www.ebi.ac.uk/interpro/entry/IPR002110
